regulation of small GTPase mediated signal transduction
Mus musculus, miEAA, miRPathDB GO Biological process mature

microRNAs (6):
- mmu-miR-3073a-3p
- mmu-miR-186-5p
- mmu-miR-466o-5p
- mmu-miR-466c-5p
- mmu-miR-142a-5p
- mmu-miR-466b-5p
